Compound: PD034425
Species: Homo sapiens
Database: Probes & Drugs

Targets (17):
- FTL (ferritin light chain): biochemical pActivity 4.4
- CYP3A4 (cytochrome P450 family 3 subfamily A member 4): biochemical pActivity 6.1
- CYP2D6 (cytochrome P450 family 2 subfamily D member 6 (gene/pseudogene)): biochemical pActivity 6.2
- CYP2C19 (cytochrome P450 family 2 subfamily C member 19): biochemical pActivity 8.4
- LMNA (lamin A/C): biochemical pActivity 4.65
- PMP22 (peripheral myelin protein 22): biochemical pActivity 4.07
- CHRM1 (cholinergic receptor muscarinic 1): biochemical pActivity 5.2
- CYP2C9 (cytochrome P450 family 2 subfamily C member 9): biochemical pActivity 7.5
- LEF: biochemical pActivity 5.0
- THPO (thrombopoietin): biochemical pActivity 4.6
- BLM (BLM RecQ like helicase): biochemical pActivity 4.7
- HIF1A (hypoxia inducible factor 1 subunit alpha): biochemical pActivity 4.8
- KMT2A (lysine methyltransferase 2A): biochemical pActivity 4.75
- MAPK1 (mitogen-activated protein kinase 1): biochemical pActivity 4.8
- MEN1 (menin 1): biochemical pActivity 4.75
- CYP1A2 (cytochrome P450 family 1 subfamily A member 2): biochemical pActivity 7.0
- NFKB1 (nuclear factor kappa B subunit 1): biochemical pActivity 5.6
